Gene set: PMC3428949-supp Jem.20120910 JEM 20120910 sm.pdf-5-BACH2 BACH2
Species: Homo sapiens
Database: Enrichr library Rummagene transcription factors
Study: PMC3428949
Set type: gene sets mined from supplementary tables of open-access papers
Resource: https://rummagene.com/

Genes (23):
ADCY9, ANKS1B, CA10, DMD, EXOC4, ITGB7, KCTD1, MBD5, NLGN1, NPL, PLB1, PRKAG2, PTPRG, RERGL, SDK2, SEMA5A, SH3KBP1, SLC11A2, SLC39A11, SLFN11, SLFN13, TACC2, TBC1D13
